inositol-1,3,4,5,6-pentakisphosphate 3-phosphatase activity
Dictyostelium discoideum, Gene Ontology annotations

Catalysis of the reaction: 1D-myo-inositol 1,3,4,5,6-pentakisphosphate + H2O = 1D-myo-inositol 1,4,5,6-tetrakisphosphate + phosphate.

Identifier: GO:0030351
Parent terms: is a inositol pentakisphosphate phosphatase activity
Aspect: molecular function
Evidence codes: IEA electronic annotation; ISS sequence or structural similarity

Genes annotated directly (1):
- pten (3-phosphatidylinositol 3-phosphatase): enables, ISS; IEA
